# glossitis

Organism: Homo sapiens
Source: Harmonizome dataset DISEASES Text-mining Gene-Disease Association Evidence Scores
Set type: disease
Association: gene-disease associations from automated text-mining of biomedical literature
Measurement: association by text-mining

Genes (35):
- GCG (glucagon)
- CBLIF (cobalamin binding intrinsic factor)
- TCN2 (transcobalamin 2)
- KRT6B (keratin 6B)
- THEM5 (thioesterase superfamily member 5)
- KRT6A (keratin 6A)
- DAND5 (DAN domain BMP antagonist family member 5)
- STAB2 (stabilin 2)
- CDKN2C (cyclin dependent kinase inhibitor 2C)
- SIX3 (SIX homeobox 3)
- FTL (ferritin light chain)
- FTH1 (ferritin heavy chain 1)
- HSPB7 (heat shock protein family B (small) member 7)
- SORD (sorbitol dehydrogenase)
- PRSS21 (serine protease 21)
- HLA-A (major histocompatibility complex, class I, A)
- SST (somatostatin)
- NDUFA5 (NADH:ubiquinone oxidoreductase subunit A5)
- B2M (beta-2-microglobulin)
- LPO (lactoperoxidase)
- CELA1 (chymotrypsin like elastase 1)
- CELA3B (chymotrypsin like elastase 3B)
- CBL (Cbl proto-oncogene)
- CD1C (CD1c molecule)
- TF (transferrin)
- MB (myoglobin)
- CDKN2B (cyclin dependent kinase inhibitor 2B)
- FGF7 (fibroblast growth factor 7)
- CYGB (cytoglobin)
- TTR (transthyretin)
- HLA-DQB3 (major histocompatibility complex, class II, DQ beta 3)
- ATP12A (ATPase H+/K+ transporting non-gastric alpha2 subunit)
- ATP4A (ATPase H+/K+ transporting subunit alpha)
- HLA-C (major histocompatibility complex, class I, C)
- CD4 (CD4 molecule)
